regulation of protein serine/threonine kinase activity
Mus musculus, Gene Ontology annotations

Any process that modulates the rate, frequency, or extent of protein serine/threonine kinase activity.

Identifier: GO:0071900
Parent terms: is a regulation of protein kinase activity
Child terms with annotated genes: regulation of cyclin-dependent protein serine/threonine kinase activity (27); regulation of MAP kinase activity (120); negative regulation of protein serine/threonine kinase activity (60); positive regulation of protein serine/threonine kinase activity (104); regulation of protein kinase C activity (4); regulation of cAMP-dependent protein kinase activity (8)
Aspect: biological process
Evidence codes: ISO sequence orthology

Genes annotated directly (2):
- Dab2 (disabled 2, mitogen-responsive phosphoprotein): involved in, ISO
- Uvrag (UV radiation resistance associated gene): involved in, ISO

Further genes annotated to more specific terms (174):
Dtnbp1, Map3k10, Ptpn1, Akap13, Csk, Fzd5, Cdkn1a, Pdgfrb, Cdkn2a, Cemip, Nppa, Gpr39, Hsp90ab1, Spdye4a, Map2k2, Pik3r5, Map3k5, Tpd52l1, Vangl2, Ager, Map3k11, Irgm2, Inca1, Men1, Hmga2,
Syk, Cib1, Nup62, Fbxo7, Pkib, Iqgap1, Sfrp5, Fzd4, Traf2, Lyn, Gsk3b, Maged1, Ptprj, Nolc1, Ptpn22, Pdcd4, Casp3, Tfap4, Cdk12, Htr2a, Mapk8ip3, Pim1, Tead1, Ip6k2, Fzd8,
Pycard, C1qtnf9, Hmgcr, Trp73, Il1b, Sfrp1, Paqr3, Hgs, Dusp7, Hipk3, Map2k6, Fgf2, Inppl1, Fgf1, Map4k2, Rasgrp1, Pik3cg, Pik3r6, Etaa1, Gab1, Fgd2, Ceacam1, Nf1, Trib2, P2rx7,
Rgs14, Tsc2, Adipoq, Erbb2, Psen1, Dnaja1, Spry2, Mettl13, Sfrp2, Fgd4, Cdk5rap3, Lats1, Taok3, Sfn, Src, Tnf, Agt, Cdkn1b, Fem1a, Rapgef2, Ptpn6, Mapk8ip1, Obox4, Tsg101, Ighe,
Arhgef5, Ilk, Ptk2b, Cd300a, Nek10, Ror2, Rhoa, Higd1a, Tirap, Spry1, Cdc6, Il1rn, Aida, Map3k7, Pdgfb, Lime1, Ezh2, Tab1, Trib3, Ksr1, Stk38, Map2k1, Mst1, Ajuba, Cav1,
Tiam1, Cdkn2c, Zeb2, Stil, Ltf, Wnt5a, Pdcd10, Kat2b, Sirt1, Kras, Kit, Flt1, Kitl, Pkia, Map3k4, Syap1, Prkcd, Apc, Wee2, Dusp10, Fcer1a, Nox4, Cripto, Psmd10, Cdk5rap1,
Ptprc, Magi3, Gadd45a, Spatc1l, Fgfr1, Adcy10, Cdk5rap2, Blm, Mst1r, Sash1, Fgf18, Igtp, Tlr6, Irgm1, Map3k1, Ptpn5, Spry4, Mapk7, Spdya, Lats2, Axin1, Trib1, Bccip, Ccny
